Relations of Homo sapiens ZCWPW1 in MSigDB transcription factor motif sets, through Pathway Commons

ZCWPW1 has its expression controlled by BACH2; BPTF; E2F1; E2F4; FOXO4; HNF4A; LEF1; MAZ; MTF1; MYC; NFE2; NRF1; PAX4; POU1F1; RB1; SP1; TFDP1; TFDP2; TLX2; ZIC2.